NMNAT2 (Homo sapiens): relations recorded in MSigDB transcription factor motif sets

NMNAT2 has its expression controlled by ARNT; E4F1; ELK1; FOXA1; FOXA2; FOXF2; FOXI1; FOXJ1; FOXN1; FOXO1; FOXO3; FOXO4; GFI1; HOXA9; IL10; LMO2; MAX; MAZ; MEIS1; MYC; SP1; SRY; STAT6; TGIF1; XBP1.
NMNAT2 has its expression controlled by ZEB1.